Vandetanib
Homo sapiens, KEA3, KinomeScan library

Content: kinases bound by a drug in KINOMEscan assays

Kinases bound (3):
- ABL1 (ABL proto-oncogene 1, non-receptor tyrosine kinase)
- EGFR (epidermal growth factor receptor)
- RIPK2 (receptor interacting serine/threonine kinase 2)
